Hermaphroditism
Homo sapiens, DisGeNET, all sources

UMLS: C0019269
Class: Disease or Syndrome

Score 0.3 or more (5):
AKR1C1 AKR1C2 HSD17B3 LHCGR AKR1C3

Score below 0.1, mostly text-mined (29):
SRY, AFM, AR, CDK11B, CYP19A1, DMRT1, GFER, MNAT1, MTR, NPR1, SLC25A3, PKD2, HSP90B1, TRR-TCT2-1, TRRAP, PEA15, CDIPT, CELF3, GPN1, CDK19, ZFPM2, NPTXR, PRKD2, SGSM3, MECR,
FBXW7, PLSCR4, NBEAL1, MAPK15
